NELFA (negative elongation factor complex member A) (part 4 of 4)
Homo sapiens, TFLink, small- and large-scale evidence

Targets, continued:
SLC35E3, SLC35E4, SLC35F2, SLC35F5, SLC35F6, SLC35G1, SLC35G2, SLC35H1, SLC36A1, SLC36A4, SLC37A1, SLC37A3, SLC38A1, SLC38A10, SLC38A12, SLC38A2, SLC38A5, SLC38A6, SLC38A7, SLC38A9, SLC39A1, SLC39A10, SLC39A11, SLC39A13, SLC39A14,
SLC39A3, SLC39A4, SLC39A6, SLC39A7, SLC39A8, SLC39A9, SLC3A2, SLC40A1, SLC41A1, SLC41A2, SLC41A3, SLC43A1, SLC43A2, SLC43A3, SLC44A1, SLC44A2, SLC45A4, SLC46A1, SLC46A3, SLC48A1, SLC49A3, SLC49A4, SLC4A1AP, SLC4A2, SLC4A7,
SLC4A8, SLC50A1, SLC52A2, SLC5A3, SLC5A6, SLC60A2, SLC61A1, SLC66A1, SLC66A2, SLC66A3, SLC67A1, SLC67A2, SLC68A1, SLC6A11, SLC6A14, SLC6A6, SLC6A8, SLC6A9, SLC71A1, SLC71A2, SLC71A3P, SLC75A1, SLC7A11, SLC7A5, SLC7A6,
SLC7A6OS, SLC7A7, SLC7A8, SLC8B1, SLC9A1, SLC9A2, SLC9A5, SLC9A6, SLC9A8, SLC9B1, SLC9B2, SLC9D1, SLCO1A2, SLCO2B1, SLCO4A1, SLF1, SLF2, SLFN12, SLFN5, SLIRP, SLIT2, SLK, SLMAP, SLTM, SLU7,
SLX4, SLX4IP, SLX9, SMAD2, SMAD3, SMAD4, SMAD5, SMAD6, SMAD7, SMAP1, SMAP2, SMARCA2, SMARCA4, SMARCA5, SMARCAD1, SMARCAL1, SMARCB1, SMARCC1, SMARCC2, SMARCD1, SMARCD2, SMARCE1, SMC1A, SMC1B, SMC2,
SMC3, SMC4, SMC5, SMC6, SMCHD1, SMCO4, SMCR8, SMDT1, SMG1, SMG5, SMG6, SMG7, SMG8, SMG9, SMIM1, SMIM10, SMIM10L1, SMIM12, SMIM13, SMIM14, SMIM15, SMIM19, SMIM20, SMIM26, SMIM29,
SMIM30, SMIM7, SMIM8, SMKR1, SMNDC1, SMOC1, SMOX, SMPD1, SMPD2, SMPD4, SMPDL3B, SMS, SMTN, SMU1, SMUG1, SMURF1, SMURF2, SMYD2, SMYD3, SMYD4, SMYD5, SNAI1, SNAI2, SNAI3, SNAP23,
SNAP29, SNAP47, SNAPC1, SNAPC2, SNAPC3, SNAPC4, SNAPC5, SNAPIN, SNCB, SND1, SNF8, SNIP1, SNN, SNPH, SNRK, SNRNP200, SNRNP25, SNRNP27, SNRNP35, SNRNP40, SNRNP48, SNRNP70, SNRPA, SNRPA1, SNRPB,
SNRPB2, SNRPC, SNRPD1, SNRPD2, SNRPD3, SNRPE, SNRPF, SNRPG, SNRPN, SNTA1, SNTB2, SNU13, SNUPN, SNURF, SNW1, SNX1, SNX10, SNX11, SNX12, SNX13, SNX14, SNX15, SNX16, SNX17, SNX18,
SNX19, SNX2, SNX22, SNX24, SNX25, SNX27, SNX29, SNX3, SNX30, SNX33, SNX4, SNX5, SNX6, SNX7, SNX8, SNX9, SOAT1, SOCS1, SOCS2, SOCS3, SOCS4, SOCS5, SOCS7, SOD1, SOD2,
SOHLH2, SON, SORBS1, SORBS3, SORD, SORT1, SOS1, SOS2, SOSTDC1, SOWAHB, SOWAHC, SOX11, SOX12, SOX13, SOX15, SOX18, SOX2, SOX6, SOX7, SOX9, SP1, SP100, SP110, SP140L, SP2,
SP3, SP4, SP5, SP6, SP7, SP8, SPA17, SPACA5, SPACA6, SPACA9, SPAG1, SPAG16, SPAG4, SPAG5, SPAG6, SPAG7, SPAG8, SPAG9, SPART, SPAST, SPATA1, SPATA17, SPATA2, SPATA20, SPATA24,
SPATA2L, SPATA33, SPATA4, SPATA6, SPATA7, SPATC1L, SPATS2, SPC24, SPC25, SPCS1, SPCS2, SPCS3, SPDEF, SPDL1, SPDYC, SPECC1, SPECC1L, SPEG, SPEN, SPESP1, SPG11, SPG21, SPG7, SPHK1, SPHK2,
SPI1, SPICE1, SPIDR, SPIN1, SPIN2B, SPIN3, SPIN4, SPINDOC, SPINK4, SPIRE1, SPIRE2, SPMAP2L, SPMIP4, SPMIP8, SPN, SPNS1, SPO11, SPOCD1, SPOP, SPOPL, SPOUT1, SPPL2A, SPPL2B, SPPL3, SPR,
SPRED1, SPRED2, SPRING, SPRTN, SPRY2, SPRY4, SPRYD3, SPRYD4, SPRYD7, SPSB1, SPSB2, SPSB3, SPSB4, SPTA1, SPTAN1, SPTB, SPTBN1, SPTBN4, SPTLC1, SPTLC2, SPTLC3, SPTSSA, SPTSSB, SPTY2D1, SQLE,
SQSTM1, SRA1, SRARP, SRBD1, SRC, SRCAP, SRD5A1, SRD5A3, SREBF1, SREBF2, SREK1, SREK1IP1, SRF, SRFBP1, SRGAP1, SRGAP2, SRGAP2C, SRGAP3, SRGN, SRI, SRM, SRP14, SRP19, SRP54, SRP68,
SRP72, SRP9, SRPK1, SRPK2, SRPRA, SRPRB, SRR, SRRD, SRRM1, SRRM2, SRRM5, SRRT, SRSF1, SRSF10, SRSF11, SRSF2, SRSF3, SRSF4, SRSF5, SRSF6, SRSF7, SRSF8, SRSF9, SRXN1, SS18,
SS18L1, SS18L2, SSB, SSBP1, SSBP2, SSBP3, SSBP4, SSC4D, SSH1, SSH2, SSH3, SSNA1, SSR1, SSR2, SSR3, SSR4, SSRP1, SSTR2, SSU72, SSX1, SSX2IP, SSX3, ST13, ST14, ST20,
ST3GAL1, ST3GAL2, ST3GAL3, ST3GAL4, ST3GAL5, ST6GAL1, ST6GAL2, ST6GALNAC1, ST6GALNAC4, ST6GALNAC6, ST7, ST7L, ST8SIA4, ST8SIA6, STAG1, STAG2, STAG3, STAM, STAM2, STAMBP, STAP2, STAR, STARD10, STARD3, STARD3NL,
STARD4, STARD5, STARD6, STARD7, STARD8, STARD9, STAT1, STAT2, STAT3, STAT5A, STAT5B, STAT6, STAU1, STAU2, STC2, STEAP1, STEAP1B, STEAP3, STEAP4, STEEP1, STIL, STIM1, STIM2, STIMATE, STIMATE-MUSTN1,
STING1, STIP1, STK10, STK11, STK11IP, STK16, STK17A, STK17B, STK24, STK25, STK26, STK3, STK31, STK32C, STK35, STK36, STK38, STK38L, STK4, STK40, STKLD1, STMN1, STMN3, STMP1, STN1,
STOM, STOML1, STOML2, STON2, STOX1, STPG1, STPG2, STRA6, STRADA, STRADB, STRAP, STRBP, STRIP1, STRIP2, STRN, STRN3, STRN4, STT3A, STT3B, STUB1, STX10, STX11, STX12, STX16, STX16-NPEPL1,
STX17, STX18, STX1A, STX1B, STX2, STX3, STX4, STX5, STX6, STX7, STX8, STXBP1, STXBP2, STXBP3, STXBP4, STXBP5, STYX, STYXL1, SUB1, SUCLA2, SUCLG1, SUCLG2, SUCO, SUFU, SUGCT,
SUGP1, SUGP2, SUGT1, SULF2, SULT1A1, SULT2B1, SULT6B1, SUMF1, SUMF2, SUMO1, SUMO2, SUMO3, SUN1, SUN2, SUOX, SUPT16H, SUPT20H, SUPT3H, SUPT4H1, SUPT5H, SUPT6H, SUPT7L, SUPV3L1, SURF1, SURF2,
SURF4, SURF6, SUSD1, SUSD3, SUSD6, SUV39H2, SUZ12, SVIP, SWAP70, SWI5, SWSAP1, SWT1, SYAP1, SYBU, SYCE2, SYCE3, SYCP2L, SYDE2, SYF2, SYK, SYMPK, SYNC, SYNCRIP, SYNE2, SYNE4,
SYNGAP1, SYNGR2, SYNGR3, SYNGR4, SYNJ1, SYNJ2, SYNJ2BP, SYNJ2BP-COX16, SYNM, SYNRG, SYP, SYPL1, SYS1, SYS1-DBNDD2, SYT10, SYT11, SYT3, SYT5, SYTL2, SYVN1, SZRD1, SZT2, TAB1, TAB2, TAB3,
TACC1, TACC3, TACO1, TADA1, TADA2B, TADA3, TAF1, TAF10, TAF11, TAF12, TAF13, TAF15, TAF1A, TAF1B, TAF1C, TAF1D, TAF2, TAF3, TAF4, TAF4B, TAF5, TAF5L, TAF6, TAF6L, TAF7,
TAF8, TAF9, TAF9B, TAFA2, TAFAZZIN, TAGLN2, TAL1, TALDO1, TAMALIN, TAMM41, TANC1, TANGO2, TANGO6, TANK, TAOK1, TAOK2, TAOK3, TAP2, TAPBP, TAPBPL, TAPT1, TARBP1, TARBP2, TARDBP, TARS1,
TARS2, TARS3, TAS1R1, TAS2R14, TASOR, TASOR2, TASP1, TATDN1, TATDN2, TATDN3, TAX1BP1, TAX1BP3, TBC1D1, TBC1D10B, TBC1D12, TBC1D13, TBC1D14, TBC1D15, TBC1D16, TBC1D17, TBC1D19, TBC1D2, TBC1D20, TBC1D22A, TBC1D22B,
TBC1D23, TBC1D24, TBC1D25, TBC1D2B, TBC1D30, TBC1D31, TBC1D32, TBC1D4, TBC1D5, TBC1D7, TBC1D8, TBC1D9, TBC1D9B, TBCA, TBCB, TBCC, TBCCD1, TBCD, TBCE, TBCEL, TBCK, TBK1, TBKBP1, TBL1X, TBL1XR1,
TBL2, TBL3, TBP, TBPL1, TBX1, TBX18, TBX2, TBX3, TBX6, TBXA2R, TBXAS1, TCAF1, TCAF2C, TCAIM, TCAP, TCEA1, TCEA2, TCEAL4, TCEAL8, TCEAL9, TCEANC, TCEANC2, TCERG1, TCF12, TCF15,
TCF19, TCF24, TCF25, TCF3, TCF4, TCF7, TCFL5, TCHP, TCIRG1, TCN2, TCOF1, TCP1, TCP11L1, TCTA, TCTN1, TCTN2, TCTN3, TDG, TDP1, TDP2, TDRD3, TDRKH, TDRP, TEAD1, TEAD2,
TEAD3, TEAD4, TEC, TECPR1, TECPR2, TECR, TEDC1, TEDC2, TEFM, TELO2, TEN1, TENM4, TENT2, TENT4A, TENT4B, TENT5A, TENT5B, TENT5D, TEP1, TEPSIN, TERF1, TERF2, TERF2IP, TERT, TES,
TESC, TESK1, TESK2, TESMIN, TET1, TET2, TET3, TEX10, TEX14, TEX19, TEX2, TEX22, TEX261, TEX264, TEX30, TEX38, TEX9, TFAM, TFAP2A, TFAP2C, TFAP4, TFB1M, TFB2M, TFCP2, TFDP1,
TFDP2, TFE3, TFEB, TFG, TFIP11, TFPI, TFPT, TFR2, TFRC, TGDS, TGFB1, TGFB2, TGFBR1, TGFBR3, TGIF1, TGIF2, TGIF2-RAB5IF, TGM2, TGOLN2, TGS1, THADA, THAP1, THAP10, THAP11, THAP12,
THAP2, THAP3, THAP4, THAP5, THAP6, THAP7, THAP8, THAP9, THBS1, THBS3, THEM4, THEM6, THEMIS2, THG1L, THNSL1, THOC1, THOC2, THOC3, THOC5, THOC6, THOC7, THOP1, THRA, THRAP3, THRB,
THSD8, THTPA, THUMPD1, THUMPD2, THUMPD3, THYN1, TIA1, TIAL1, TICAM1, TICAM2, TICRR, TIFA, TIGAR, TIGD1, TIGD2, TIGD3, TIGD4, TIGD5, TIGD6, TIGD7, TIMCC, TIMELESS, TIMM10, TIMM10B, TIMM13,
TIMM17A, TIMM17B, TIMM21, TIMM22, TIMM23, TIMM23B, TIMM29, TIMM44, TIMM50, TIMM8A, TIMM8B, TIMM9, TIMMDC1, TIMP1, TIMP2, TIMP3, TINF2, TIPARP, TIPE1, TIPIN, TIPRL, TIRAP, TJAP1, TJP1, TJP2,
TK1, TK2, TKFC, TKT, TLCD1, TLCD2, TLCD3A, TLCD3B, TLCD4, TLCD4-RWDD3, TLCD5, TLE1, TLE2, TLE3, TLE4, TLE5, TLK1, TLK2, TLL2, TLN1, TLN2, TLNRD1, TLR5, TM2D1, TM2D2,
TM2D3, TM4SF1, TM7SF2, TM7SF3, TM9SF1, TM9SF2, TM9SF3, TM9SF4, TMA16, TMA7, TMBIM1, TMBIM4, TMBIM6, TMC6, TMC7, TMCC1, TMCC2, TMCO1, TMCO4, TMCO6, TMED1, TMED10, TMED2, TMED3, TMED4,
TMED5, TMED7, TMED8, TMED9, TMEM101, TMEM102, TMEM106B, TMEM106C, TMEM107, TMEM108, TMEM11, TMEM116, TMEM117, TMEM120A, TMEM120B, TMEM121, TMEM123, TMEM126A, TMEM126B, TMEM127, TMEM128, TMEM129, TMEM131, TMEM131L, TMEM132A,
TMEM134, TMEM135, TMEM138, TMEM141, TMEM143, TMEM144, TMEM147, TMEM14A, TMEM14B, TMEM14C, TMEM150A, TMEM154, TMEM158, TMEM160, TMEM161A, TMEM161B, TMEM164, TMEM165, TMEM167A, TMEM167B, TMEM168, TMEM169, TMEM170A, TMEM170B, TMEM175,
TMEM177, TMEM178B, TMEM179B, TMEM18, TMEM182, TMEM183A, TMEM184B, TMEM184C, TMEM185A, TMEM185B, TMEM186, TMEM187, TMEM191B, TMEM191C, TMEM192, TMEM198, TMEM201, TMEM203, TMEM205, TMEM208, TMEM209, TMEM214, TMEM216, TMEM217, TMEM218,
TMEM219, TMEM222, TMEM223, TMEM230, TMEM231, TMEM232, TMEM234, TMEM237, TMEM238, TMEM242, TMEM243, TMEM245, TMEM247, TMEM248, TMEM25, TMEM250, TMEM254, TMEM255B, TMEM256, TMEM256-PLSCR3, TMEM258, TMEM259, TMEM260, TMEM263, TMEM267,
TMEM268, TMEM273, TMEM33, TMEM35B, TMEM37, TMEM38A, TMEM38B, TMEM39A, TMEM39B, TMEM41A, TMEM41B, TMEM43, TMEM45A, TMEM47, TMEM50A, TMEM50B, TMEM52, TMEM53, TMEM54, TMEM59, TMEM60, TMEM62, TMEM63A, TMEM63B, TMEM64,
TMEM65, TMEM67, TMEM68, TMEM69, TMEM70, TMEM79, TMEM80, TMEM86A, TMEM87A, TMEM87B, TMEM8B, TMEM9, TMEM91, TMEM94, TMEM97, TMEM98, TMEM9B, TMF1, TMIE, TMLHE, TMOD1, TMOD2, TMOD3, TMPO, TMPPE,
TMSB10, TMSB4X, TMT1A, TMTC2, TMTC3, TMTC4, TMUB1, TMUB2, TMX1, TMX2, TMX3, TMX4, TNC, TNFAIP1, TNFAIP2, TNFAIP8, TNFRSF10A, TNFRSF10B, TNFRSF10D, TNFRSF12A, TNFRSF1A, TNFRSF1B, TNFRSF21, TNFRSF8, TNFSF10,
TNFSF13, TNFSF9, TNIK, TNIP1, TNIP2, TNK1, TNK2, TNKS, TNKS2, TNNC1, TNNI3, TNNI3K, TNPO1, TNPO2, TNPO3, TNRC18, TNRC6A, TNRC6B, TNRC6C, TNS2, TNXB, TOB1, TOB2, TOE1, TOGARAM1,
TOLLIP, TOM1, TOM1L1, TOM1L2, TOMM20, TOMM22, TOMM34, TOMM40, TOMM40L, TOMM5, TOMM6, TOMM7, TOMM70, TONSL, TOP1, TOP1MT, TOP2A, TOP2B, TOP3A, TOP3B, TOP6BL, TOPBP1, TOPORS, TOR1A, TOR1AIP1,
TOR1AIP2, TOR1B, TOR2A, TOR3A, TOR4A, TOX4, TP53, TP53BP1, TP53BP2, TP53I13, TP53I3, TP53INP1, TP53INP2, TP53RK, TP53TG5, TP73, TPBG, TPCN1, TPCN2, TPD52, TPD52L1, TPD52L2, TPGS1, TPGS2, TPI1,
TPK1, TPM1, TPM2, TPM3, TPM4, TPMT, TPP1, TPP2, TPPP, TPR, TPRA1, TPRG1L, TPRKB, TPRN, TPST1, TPST2, TPT1, TPX2, TRA2A, TRA2B, TRABD, TRADD, TRAF2, TRAF3, TRAF3IP2,
TRAF4, TRAF5, TRAF6, TRAF7, TRAFD1, TRAIP, TRAK1, TRAK2, TRAM1, TRAM2, TRANK1, TRAP1, TRAPPC1, TRAPPC10, TRAPPC11, TRAPPC12, TRAPPC13, TRAPPC14, TRAPPC2, TRAPPC2B, TRAPPC2L, TRAPPC3, TRAPPC4, TRAPPC5, TRAPPC6A,
TRAPPC6B, TRAPPC8, TRAPPC9, TRDMT1, TRERF1, TREX1, TREX2, TRIAP1, TRIB1, TRIB2, TRIB3, TRIL, TRIM11, TRIM13, TRIM14, TRIM16, TRIM16L, TRIM21, TRIM23, TRIM24, TRIM25, TRIM26, TRIM27, TRIM28, TRIM3,
TRIM32, TRIM33, TRIM34, TRIM35, TRIM36, TRIM37, TRIM38, TRIM39, TRIM4, TRIM41, TRIM44, TRIM45, TRIM46, TRIM5, TRIM52, TRIM56, TRIM59, TRIM6, TRIM6-TRIM34, TRIM62, TRIM65, TRIM66, TRIM68, TRIM69, TRIM8,
TRIO, TRIOBP, TRIP10, TRIP11, TRIP12, TRIP13, TRIP4, TRIP6, TRIQK, TRIR, TRIT1, TRMO, TRMT1, TRMT10A, TRMT10B, TRMT10C, TRMT11, TRMT112, TRMT13, TRMT1L, TRMT2A, TRMT2B, TRMT44, TRMT5, TRMT6,
TRMT61A, TRMT61B, TRMU, TRNAU1AP, TRNP1, TRNT1, TROAP, TRPA1, TRPC1, TRPC4AP, TRPM4, TRPM7, TRPT1, TRPV2, TRRAP, TRUB1, TRUB2, TSACC, TSC1, TSC2, TSC22D1, TSC22D2, TSC22D3, TSC22D4, TSEN15,
TSEN2, TSEN34, TSEN54, TSFM, TSG101, TSGA10, TSHZ1, TSKU, TSLIG1, TSLIG2, TSLIG3A, TSLIG3B, TSLIG3C, TSN, TSNARE1, TSNAX, TSNAX-DISC1, TSNAXIP1, TSPAN10, TSPAN12, TSPAN14, TSPAN15, TSPAN16, TSPAN17, TSPAN3,
TSPAN31, TSPAN32, TSPAN4, TSPAN6, TSPAN7, TSPAN9, TSPO, TSPYL1, TSPYL2, TSPYL4, TSPYL6, TSR1, TSR2, TSR3, TSSC4, TSSK3, TSSK6, TST, TSTD1, TSTD2, TSTD3P, TTBK2, TTC1, TTC12, TTC13,
TTC14, TTC16, TTC17, TTC19, TTC21A, TTC21B, TTC23, TTC27, TTC28, TTC3, TTC31, TTC32, TTC33, TTC38, TTC39A, TTC4, TTC5, TTC6, TTC7A, TTC7B, TTC8, TTC9, TTC9C, TTF1, TTF2,
TTI1, TTI2, TTK, TTL, TTLL1, TTLL11, TTLL12, TTLL13, TTLL3, TTLL4, TTLL5, TTLL6, TTLL7, TTLL9, TTPAL, TTYH3, TUBA1A, TUBA1B, TUBA1C, TUBA4A, TUBAL3, TUBB, TUBB2A, TUBB3, TUBB4B,
TUBB6, TUBD1, TUBE1, TUBG1, TUBG2, TUBGCP2, TUBGCP3, TUBGCP4, TUBGCP5, TUBGCP6, TUFM, TUFT1, TULP2, TULP3, TULP4, TUSC2, TUSC3, TUT1, TUT4, TUT7, TVP23B, TVP23C, TWF1, TWF2, TWIST1,
TWNK, TWSG1, TXLNA, TXLNG, TXN, TXN2, TXNDC11, TXNDC12, TXNDC15, TXNDC16, TXNDC17, TXNDC2, TXNDC5, TXNDC9, TXNIP, TXNL1, TXNL4A, TXNL4B, TXNRD1, TXNRD2, TXNRD3, TYK2, TYMS, TYRO3, TYSND1,
TYW1, TYW1B, TYW2, TYW3, TYW5, TZMP1, U2AF1L4, U2AF2, U2SURP, UACA, UAP1, UAP1L1, UBA1, UBA2, UBA3, UBA5, UBA52, UBA6, UBAC1, UBAC2, UBALD1, UBALD2, UBAP1, UBAP2, UBAP2L,
UBB, UBC, UBE2A, UBE2B, UBE2C, UBE2D1, UBE2D2, UBE2D3, UBE2D4, UBE2E1, UBE2E3, UBE2F, UBE2F-SCLY, UBE2G1, UBE2G2, UBE2H, UBE2I, UBE2J1, UBE2J2, UBE2K, UBE2L3, UBE2L5, UBE2M, UBE2N, UBE2O,
UBE2Q1, UBE2Q2, UBE2Q2P16, UBE2R2, UBE2S, UBE2T, UBE2V1, UBE2V2, UBE2W, UBE2Z, UBE3A, UBE3B, UBE3C, UBE3D, UBE4A, UBE4B, UBFD1, UBIAD1, UBL3, UBL4A, UBL5, UBL7, UBLCP1, UBN1, UBN2,
UBOX5, UBP1, UBQLN1, UBQLN2, UBQLN4, UBR1, UBR2, UBR3, UBR4, UBR5, UBR7, UBTD1, UBTF, UBXN1, UBXN2A, UBXN2B, UBXN4, UBXN6, UBXN7, UBXN8, UCHL3, UCHL5, UCK1, UCK2, UCKL1,
UCP2, UEVLD, UFC1, UFD1, UFL1, UFM1, UFSP1, UFSP2, UGCG, UGDH, UGGT1, UGGT2, UGP2, UGT8, UHMK1, UHRF1, UHRF2, UIMC1, ULBP1, ULBP3, ULK1, ULK2, ULK3, ULK4, UMAD1,
UMPS, UNC119, UNC119B, UNC13B, UNC13D, UNC45A, UNC50, UNC5B, UNC79, UNC93B1, UNG, UNK, UNKL, UPF1, UPF2, UPF3A, UPF3B, UPK3BL1, UPP1, UPP2, UPRT, UQCC1, UQCC2, UQCC3, UQCC4,
UQCC5, UQCC6, UQCR10, UQCR11, UQCRB, UQCRC1, UQCRC2, UQCRH, UQCRQ, URB1, URB2, URGCP, URGCP-MRPS24, URI1, URM1, UROD, UROS, USB1, USE1, USF1, USF2, USHBP1, USO1, USP1, USP10,
USP11, USP12, USP13, USP14, USP15, USP16, USP18, USP19, USP2, USP20, USP21, USP22, USP24, USP25, USP27X, USP28, USP3, USP30, USP31, USP32, USP33, USP34, USP35, USP36, USP37,
USP38, USP39, USP4, USP40, USP42, USP44, USP45, USP46, USP47, USP48, USP49, USP5, USP51, USP53, USP54, USP6NL, USP7, USP8, USP9X, USPL1, UTP11, UTP14A, UTP15, UTP18, UTP20,
UTP23, UTP25, UTP3, UTP4, UTP6, UTS2B, UVRAG, UVSSA, UXS1, UXT, VAC14, VAMP1, VAMP2, VAMP3, VAMP4, VAMP7, VAMP8, VANGL1, VANGL2, VAPA, VAPB, VARS1, VARS2, VASN, VASP,
VAT1, VAV1, VAV2, VAX2, VBP1, VCF1, VCF2, VCL, VCP, VCPIP1, VCPKMT, VDAC1, VDAC2, VDAC3, VDR, VEGFA, VEGFB, VEZF1, VEZT, VGLL4, VHL, VILL, VIM, VIPAS39, VIRMA,
VKORC1, VKORC1L1, VMA12, VMA21, VMA22, VMAC, VMP1, VOPP1, VPS11, VPS13A, VPS13B, VPS13C, VPS13D, VPS16, VPS18, VPS25, VPS26A, VPS26B, VPS26C, VPS28, VPS29, VPS33A, VPS33B, VPS35, VPS35L,
VPS36, VPS37A, VPS37B, VPS37C, VPS37D, VPS39, VPS41, VPS45, VPS4A, VPS4B, VPS50, VPS51, VPS52, VPS53, VPS72, VPS8, VPS9D1, VRK1, VRK2, VRK3, VRTN, VSIG10, VSIG10L, VSIR, VSTM4,
VTA1, VTCN1, VTI1A, VTI1B, VWA1, VWA5A, VWA5B2, VWA8, VWDE, WAC, WAPL, WARS1, WARS2, WAS, WASF1, WASF2, WASHC2A, WASHC2C, WASHC3, WASHC4, WASHC5, WASL, WBP1, WBP11, WBP1L,
WBP2, WBP4, WDCP, WDFY1, WDFY2, WDFY3, WDHD1, WDPCP, WDR1, WDR11, WDR12, WDR13, WDR18, WDR19, WDR20, WDR24, WDR25, WDR26, WDR27, WDR3, WDR31, WDR33, WDR35, WDR36, WDR37,
WDR38, WDR4, WDR41, WDR43, WDR44, WDR45, WDR45B, WDR46, WDR47, WDR48, WDR5, WDR53, WDR54, WDR55, WDR59, WDR5B, WDR6, WDR62, WDR64, WDR7, WDR70, WDR73, WDR74, WDR75, WDR76,
WDR77, WDR81, WDR82, WDR83, WDR83OS, WDR87, WDR89, WDR90, WDR91, WDR93, WDSUB1, WDTC1, WEE1, WFDC3, WFS1, WHAMM, WHR1, WHRN, WIPF2, WIPF3, WIPI1, WIPI2, WIZ, WLS, WNK1,
WNK2, WNK4, WNT11, WNT5B, WNT9A, WRAP53, WRAP73, WRN, WRNIP1, WSB1, WSB2, WSCD2, WT1, WTAP, WWC1, WWC2, WWOX, WWP1, WWP2, WWTR1, XAB2, XBP1, XIAP, XK, XKR9,
XPA, XPC, XPNPEP1, XPNPEP3, XPO1, XPO4, XPO5, XPO6, XPO7, XPOT, XPR1, XRCC1, XRCC2, XRCC3, XRCC4, XRCC5, XRCC6, XRN1, XRN2, XRRA1, XTBD1, XXYLT1, XYLB, XYLT2, YAE1,
YAF2, YAP1, YARS1, YARS2, YBEY, YBX1, YBX3, YDJC, YEATS2, YEATS4, YES1, YIF1A, YIF1B, YIPF1, YIPF2, YIPF3, YIPF4, YIPF5, YIPF6, YIPF7, YJU2, YJU2B, YKT6, YLPM1, YME1L1,
YOD1, YPEL1, YPEL2, YPEL3, YPEL5, YRDC, YTHDC1, YTHDC2, YTHDF1, YTHDF2, YTHDF3, YWHAB, YWHAE, YWHAG, YWHAH, YWHAQ, YWHAZ, YY1, YY1AP1, ZAR1L, ZBED1, ZBED11, ZBED4, ZBED5, ZBED6,
ZBED8, ZBED8L, ZBTB1, ZBTB10, ZBTB11, ZBTB12, ZBTB14, ZBTB17, ZBTB18, ZBTB20, ZBTB21, ZBTB22, ZBTB24, ZBTB25, ZBTB26, ZBTB3, ZBTB32, ZBTB33, ZBTB34, ZBTB35, ZBTB37, ZBTB38, ZBTB39, ZBTB4, ZBTB40,
ZBTB41, ZBTB43, ZBTB44, ZBTB45, ZBTB47, ZBTB48, ZBTB49, ZBTB5, ZBTB6, ZBTB7B, ZBTB7C, ZBTB9, ZC2HC1A, ZC2HC1C, ZC3H10, ZC3H11A, ZC3H11D, ZC3H12A, ZC3H12C, ZC3H13, ZC3H14, ZC3H15, ZC3H18, ZC3H3, ZC3H4,
ZC3H6, ZC3H7A, ZC3H7B, ZC3H8, ZC3HAV1, ZC3HAV1L, ZC3HC1, ZCCHC10, ZCCHC14, ZCCHC17, ZCCHC2, ZCCHC24, ZCCHC4, ZCCHC7, ZCCHC8, ZCCHC9, ZCRB1, ZCWPW1, ZCWPW2, ZDHHC12, ZDHHC13, ZDHHC14, ZDHHC16, ZDHHC17, ZDHHC18,
ZDHHC2, ZDHHC20, ZDHHC21, ZDHHC23, ZDHHC24, ZDHHC3, ZDHHC4, ZDHHC5, ZDHHC6, ZDHHC7, ZDHHC8, ZDHHC9, ZEB1, ZEB2, ZER1, ZFAND1, ZFAND2A, ZFAND2B, ZFAND3, ZFAND5, ZFAND6, ZFAT, ZFC3H1, ZFHX2, ZFP1,
ZFP14, ZFP2, ZFP28, ZFP3, ZFP30, ZFP36, ZFP36L1, ZFP36L2, ZFP37, ZFP41, ZFP62, ZFP64, ZFP69, ZFP69B, ZFP82, ZFP90, ZFP91, ZFP91-CNTF, ZFPL1, ZFPM1, ZFPM2, ZFR, ZFTA, ZFTRAF1, ZFX,
ZFYVE1, ZFYVE16, ZFYVE19, ZFYVE21, ZFYVE26, ZFYVE27, ZFYVE28, ZFYVE9, ZGPAT, ZGRF1, ZHX1, ZHX1-C8orf76, ZHX2, ZHX3, ZIC2, ZKSCAN1, ZKSCAN2, ZKSCAN3, ZKSCAN4, ZKSCAN5, ZKSCAN8, ZMAT1, ZMAT2, ZMAT3, ZMAT4,
ZMAT5, ZMIZ1, ZMIZ2, ZMPSTE24, ZMYM1, ZMYM2, ZMYM4, ZMYM5, ZMYM6, ZMYND11, ZMYND12, ZMYND19, ZMYND8, ZNF10, ZNF100, ZNF101, ZNF106, ZNF107, ZNF112, ZNF117, ZNF12, ZNF121, ZNF133, ZNF134, ZNF136,
ZNF138, ZNF14, ZNF140, ZNF141, ZNF142, ZNF143, ZNF146, ZNF148, ZNF16, ZNF160, ZNF165, ZNF169, ZNF17, ZNF174, ZNF175, ZNF177, ZNF18, ZNF180, ZNF181, ZNF182, ZNF184, ZNF185, ZNF189, ZNF19, ZNF195,
ZNF197, ZNF2, ZNF20, ZNF200, ZNF202, ZNF205, ZNF207, ZNF211, ZNF212, ZNF213, ZNF214, ZNF215, ZNF217, ZNF219, ZNF221, ZNF222, ZNF224, ZNF225, ZNF226, ZNF227, ZNF23, ZNF230, ZNF232, ZNF233, ZNF234,
ZNF235, ZNF236, ZNF239, ZNF24, ZNF248, ZNF25, ZNF250, ZNF251, ZNF253, ZNF254, ZNF256, ZNF257, ZNF26, ZNF260, ZNF263, ZNF264, ZNF266, ZNF267, ZNF268, ZNF273, ZNF274, ZNF275, ZNF276, ZNF277, ZNF28,
ZNF280B, ZNF280C, ZNF280D, ZNF281, ZNF282, ZNF283, ZNF284, ZNF286A, ZNF286B, ZNF287, ZNF292, ZNF296, ZNF3, ZNF30, ZNF300, ZNF302, ZNF304, ZNF311, ZNF316, ZNF317, ZNF318, ZNF319, ZNF32, ZNF320, ZNF321P,
ZNF322, ZNF324, ZNF324B, ZNF326, ZNF329, ZNF333, ZNF335, ZNF337, ZNF33A, ZNF33B, ZNF34, ZNF341, ZNF343, ZNF345, ZNF346, ZNF347, ZNF35, ZNF350, ZNF354A, ZNF354B, ZNF358, ZNF362, ZNF367, ZNF37A, ZNF383,
ZNF384, ZNF385A, ZNF391, ZNF394, ZNF395, ZNF396, ZNF397, ZNF398, ZNF407, ZNF408, ZNF41, ZNF410, ZNF414, ZNF416, ZNF417, ZNF418, ZNF419, ZNF420, ZNF425, ZNF426, ZNF428, ZNF429, ZNF43, ZNF430, ZNF431,
ZNF432, ZNF433, ZNF436, ZNF438, ZNF44, ZNF440, ZNF441, ZNF442, ZNF443, ZNF444, ZNF445, ZNF446, ZNF449, ZNF45, ZNF451, ZNF460, ZNF461, ZNF467, ZNF468, ZNF470, ZNF473, ZNF48, ZNF480, ZNF483, ZNF484,
ZNF485, ZNF486, ZNF487, ZNF488, ZNF490, ZNF493, ZNF496, ZNF497, ZNF500, ZNF501, ZNF506, ZNF507, ZNF510, ZNF511, ZNF511-PRAP1, ZNF512, ZNF514, ZNF517, ZNF518A, ZNF518B, ZNF519, ZNF524, ZNF525, ZNF526, ZNF527,
ZNF528, ZNF529, ZNF530, ZNF540, ZNF543, ZNF544, ZNF546, ZNF547, ZNF550, ZNF551, ZNF552, ZNF554, ZNF555, ZNF557, ZNF558, ZNF559, ZNF561, ZNF562, ZNF563, ZNF564, ZNF565, ZNF566, ZNF567, ZNF568, ZNF569,
ZNF57, ZNF570, ZNF571, ZNF572, ZNF573, ZNF574, ZNF575, ZNF576, ZNF579, ZNF580, ZNF581, ZNF584, ZNF585A, ZNF585B, ZNF586, ZNF587, ZNF587B, ZNF589, ZNF592, ZNF593, ZNF594, ZNF595, ZNF596, ZNF597, ZNF598,
ZNF599, ZNF600, ZNF605, ZNF607, ZNF608, ZNF609, ZNF610, ZNF611, ZNF613, ZNF614, ZNF615, ZNF616, ZNF619, ZNF620, ZNF621, ZNF622, ZNF623, ZNF624, ZNF625, ZNF625-ZNF20, ZNF626, ZNF627, ZNF628, ZNF629, ZNF630,
ZNF638, ZNF639, ZNF641, ZNF644, ZNF646, ZNF649, ZNF652, ZNF653, ZNF654, ZNF655, ZNF658, ZNF66, ZNF664, ZNF665, ZNF668, ZNF669, ZNF670, ZNF670-ZNF695, ZNF671, ZNF672, ZNF674, ZNF675, ZNF678, ZNF680, ZNF681,
ZNF682, ZNF684, ZNF687, ZNF688, ZNF689, ZNF691, ZNF692, ZNF695, ZNF696, ZNF697, ZNF699, ZNF7, ZNF70, ZNF700, ZNF701, ZNF703, ZNF706, ZNF707, ZNF708, ZNF709, ZNF71, ZNF710, ZNF713, ZNF714, ZNF717,
ZNF718, ZNF721, ZNF724, ZNF726, ZNF730, ZNF736, ZNF737, ZNF738, ZNF74, ZNF740, ZNF746, ZNF747, ZNF749, ZNF75A, ZNF75D, ZNF76, ZNF761, ZNF763, ZNF764, ZNF765, ZNF766, ZNF768, ZNF77, ZNF770, ZNF771,
ZNF772, ZNF773, ZNF774, ZNF775, ZNF776, ZNF778, ZNF780A, ZNF780B, ZNF781, ZNF782, ZNF783, ZNF784, ZNF785, ZNF786, ZNF787, ZNF788P, ZNF789, ZNF79, ZNF790, ZNF791, ZNF792, ZNF793, ZNF799, ZNF8, ZNF800,
ZNF805, ZNF808, ZNF81, ZNF813, ZNF816, ZNF821, ZNF823, ZNF827, ZNF829, ZNF83, ZNF830, ZNF836, ZNF837, ZNF839, ZNF84, ZNF841, ZNF843, ZNF844, ZNF845, ZNF846, ZNF850, ZNF852, ZNF860, ZNF862, ZNF865,
ZNF875, ZNF878, ZNF879, ZNF880, ZNF888, ZNF891, ZNF90, ZNF91, ZNF92, ZNF93, ZNFX1, ZNHIT1, ZNHIT2, ZNHIT3, ZNHIT6, ZNRD2, ZNRF1, ZNRF2, ZNRF3, ZP3, ZPR1, ZRANB2, ZRANB3, ZRSR2, ZSCAN1,
ZSCAN10, ZSCAN12, ZSCAN16, ZSCAN18, ZSCAN2, ZSCAN20, ZSCAN21, ZSCAN22, ZSCAN25, ZSCAN26, ZSCAN29, ZSCAN30, ZSCAN31, ZSCAN32, ZSCAN5A, ZSCAN9, ZSWIM1, ZSWIM3, ZSWIM4, ZSWIM6, ZSWIM7, ZSWIM8, ZSWIM9, ZUP1, ZW10,
ZWILCH, ZWINT, ZXDC, ZYG11A, ZYG11B, ZYX, ZZEF1, ZZZ3
